EMBELIN
Homo sapiens, DSigDB

Evidence: ChEMBL activity

Targets (12):
- ALOX12 (arachidonate 12-lipoxygenase, 12S type): Potency 8912.5 nM
- ALOX15 (arachidonate 15-lipoxygenase): Potency 5011.9 nM
- ALOX15B (arachidonate 15-lipoxygenase type B): Potency 31622.8 nM
- HPGD (15-hydroxyprostaglandin dehydrogenase): Potency 14125.4 nM
- HSD17B10 (hydroxysteroid 17-beta dehydrogenase 10): Potency 3162.3 nM
- CYP2C9 (cytochrome P450 family 2 subfamily C member 9): Potency 25118.9 nM
- CYP2D6 (cytochrome P450 family 2 subfamily D member 6 (gene/pseudogene)): AC50 1995.26 nM; Potency 1995.3 nM
- MAPT (microtubule associated protein tau): Potency 11220.2 nM; Potency 19952.6 nM; Potency 10000.0 nM
- KDM4E (lysine demethylase 4E): Potency 19952.6 nM; Potency 4466.8 nM
- KDM4A (lysine demethylase 4A): Potency 28183.8 nM; Potency 39810.7 nM
- ALDH1A1 (aldehyde dehydrogenase 1 family member A1): Potency 23755.8 nM; Potency 19952.6 nM
- TP53 (tumor protein p53): Potency 12589.3 nM
